regulation of blood-brain barrier permeability
Danio rerio, Gene Ontology annotations

Any process that modulates blood-brain barrier permeability, the quality of the blood-brain barrier that allows for a controlled passage of substances (e.g. macromolecules, small molecules, ions) into and out of the brain.

Identifier: GO:1905603
Synonyms: regulation of BBB permeability; regulation of blood/brain barrier permeability
Parent terms: is a regulation of vascular permeability; part of maintenance of blood-brain barrier
Child terms with annotated genes: positive regulation of blood-brain barrier permeability (2)
Aspect: biological process
Evidence codes: IMP mutant phenotype

Genes annotated directly (2):
- arhgef7b (Rho guanine nucleotide exchange factor 7b): acts upstream of or within, IMP PMID:41543887
- mfsd2aa (MFSD2 lysolipid transporter A, lysophospholipid a): acts upstream of or within, IMP PMID:31429822

Further genes annotated to more specific terms (2):
- tjp2a (tight junction protein 2a (zona occludens 2))
- tjp3 (tight junction protein 3)
